Gene list: Glutathione S-transferase, C-terminal-like
Species: Homo sapiens
Database: Harmonizome dataset InterPro Predicted Protein Domain Annotations
Link: https://www.ebi.ac.uk/interpro/entry/IPR010987
Set type: protein domain
Association: protein-protein domain associations by sequence similarity to domain signatures
Measurement: association by computational motif search

Genes (39):
AIMP2, CLIC1, CLIC2, CLIC3, CLIC4, CLIC5, CLIC6, EEF1B2, EEF1E1, EEF1G, EPRS1, FAXC, GDAP1, GDAP1L1, GSTA1, GSTA2, GSTA3, GSTA4, GSTA5, GSTCD, GSTM1, GSTM2, GSTM3, GSTM4, GSTM5,
GSTO1, GSTO2, GSTP1, GSTT1, GSTT2, GSTT2B, GSTZ1, HPGDS, MARS1, MTX1, MTX2, MTX3, PTGES2, VARS1
